Organism: Homo sapiens
Source: miEAA, miRPathDB GO Biological process mature

microRNAs (4):
- hsa-miR-140-5p
- hsa-miR-212-3p
- hsa-miR-138-5p
- hsa-miR-145-5p

microRNA set: limb bud formation
